Zonotrichia albicollis: curated Gene Ontology annotations
Source: UniProt-GOA
Evidence codes: ISS sequence or structural similarity

apical part of cell (cellular component, GO:0045177)
- HCRTR2 (Orexin receptor type 2): located in, ISS (part of proventriculus; part of mesentery of jejunum; part of ileal epithelium; part of caecum epithelium; part of nerve fiber)

perinuclear region of cytoplasm (cellular component, GO:0048471)
- HCRTR2: located in, ISS (part of proventriculus; part of mesentery of jejunum; part of ileal epithelium; part of caecum epithelium; part of nerve fiber)

absorption of visible light (biological process, GO:0016038)
- SWS2 (G-protein coupled receptors family 1 profile domain-containing protein): involved in, ISS

adenylate cyclase-activating G protein-coupled receptor signaling pathway (biological process, GO:0007189)
- VIP (Glucagon / GIP / secretin / VIP family domain-containing protein): involved in, ISS (occurs in cerebral cortex)

mRNA stabilization (biological process, GO:0048255)
- VIP: involved in, ISS

prolactin secretion (biological process, GO:0070459)
- VIP: involved in, ISS
